Disease: pulmonary aspergilloma
Species: Homo sapiens
Database: Alliance of Genome Resources disease annotations
Description: An aspergillosis that presents as a clump of tangled mass of Aspergillus fungus fibres, blood clots, and white blood cells, which exists in the cavities of the lungs that develop in an area of previous lung disease or lung scarring.
Identifier: DOID:0050153
Parent terms: is a invasive aspergillosis
Evidence codes: IEP expression pattern

Associated genes (1):
- PTX3 (pentraxin 3): marker, IEP PMID:29964232
